Organism: Homo sapiens
Source: Probes & Drugs

Targets (4):
- NPY1R (neuropeptide Y receptor Y1): agonist; biochemical pActivity 7.8; cellular pActivity 6.34
- NPY2R (neuropeptide Y receptor Y2): agonist; biochemical pActivity 8.65
- NPY4R (neuropeptide Y receptor Y4): agonist; biochemical pActivity 6.9
- NPY5R (neuropeptide Y receptor Y5): agonist; biochemical pActivity 7.3

Compound: NPY-(13-36) (pig)
